Set: NUGC-3
Species: Homo sapiens
Database: Harmonizome dataset COSMIC Cell Line Gene CNV Profiles
Description: Human gastric adenocarcinoma cell line established from a 72-year-old male. (BRENDA Tissue and Enzyme Source Ontology, BTO_0002597)
Set type: cell line
Association: gene-cell line associations by copy number variation of gene across cell lines
Measurement: copy number variation by microarray

High copy number (5):
- C9orf50 (chromosome 9 open reading frame 50)
- LINC02913 (long independently transcribed non-coding RNA 2913)
- HLA-DRB1 (major histocompatibility complex, class II, DR beta 1)
- HLA-DRB6 (major histocompatibility complex, class II, DR beta 6 (pseudogene))
- HLA-DRB5 (major histocompatibility complex, class II, DR beta 5)

Low copy number (5):
CLTCL1 EMBP1 HLA-H HLA-J HCG4B
